microRNA set: TRPC4AP
Species: Homo sapiens
Database: miEAA, NPInter mature

microRNAs (34):
- hsa-miR-124-3p
- hsa-miR-1827
- hsa-miR-24-2-5p
- hsa-miR-532-3p
- hsa-miR-324-3p
- hsa-miR-625-3p
- hsa-miR-93-3p
- hsa-miR-33a-3p
- hsa-miR-28-3p
- hsa-miR-3184-5p
- hsa-miR-4271
- hsa-miR-217-5p
- hsa-miR-636
- hsa-miR-107
- hsa-miR-33b-3p
- hsa-miR-1226-3p
- hsa-miR-423-3p
- hsa-miR-708-3p
- hsa-miR-106b-3p
- hsa-miR-103a-2-5p
- hsa-miR-764
- hsa-miR-506-3p
- hsa-miR-593-3p
- hsa-miR-320b
- hsa-miR-1260b
- hsa-miR-1260a
- hsa-miR-188-3p
- hsa-miR-1275
- hsa-miR-1207-3p
- hsa-miR-486-3p
- hsa-miR-3139
- hsa-miR-548v
- hsa-miR-1324
- hsa-miR-661
